Organism: Homo sapiens
Source: Harmonizome
Gene-disease associations curated from genetic association studies

hemolytic disease: RLN2
  disease cluster belonging to disease group other (Genetic Association Database)
atherosclerosis; diabetes complications; diabetes mellitus type ii; diabetes mellitus, type 2; myocardial infarction: CYBA, GCLM, MPO, NOS3, SOD2
  disease cluster belonging to disease group unknown (Genetic Association Database)
apoplexy; cadasil; migraine disorders; stroke: MTHFR
  disease cluster belonging to disease group cardiovascular (Genetic Association Database)
brain neoplasms; kidney diseases; leukemia; neurotoxicity syndromes: GSTM1, GSTP1, GSTT1
  disease cluster belonging to disease group cancer (Genetic Association Database)
neoplasms; obesity: CDK4, FTO, GSTM1, GSTT1
  disease cluster belonging to disease group cancer (Genetic Association Database)
acquired immunodeficiency syndrome; aids-related opportunistic infections; cytomegalovirus retinitis;: TNF
  disease cluster belonging to disease group infection (Genetic Association Database)
plasma apolipoprotein ai (apoai) and high-density lipoprotein cholesterol (hdl) levels: APOA1, LRPAP1
  disease cluster belonging to disease group other (Genetic Association Database)
brain edema; brain hemorrhage, traumatic: IL1B, IL1RN
  disease cluster belonging to disease group neurological (Genetic Association Database)
childhood atopic asthma: IFNG
  disease cluster belonging to disease group immune (Genetic Association Database)
kidney neoplasms; nephroblastoma; wilms tumor: FBXW7, MYCN, WT1
  disease cluster belonging to disease group cancer (Genetic Association Database)
abortion, spontaneous; venous thrombosis: F5
  disease cluster belonging to disease group reproduction (Genetic Association Database)
arteriosclerosis; postoperative complications: MTHFR
  disease cluster belonging to disease group cardiovascular (Genetic Association Database)
graves disease; muscular diseases: HLA-DQB1, HLA-DRB1
  disease cluster belonging to disease group immune (Genetic Association Database)
behcet syndrome; crohn disease; crohn's disease;: NOD2
  disease cluster belonging to disease group immune (Genetic Association Database)
duodenal ulcer; gastritis; helicobacter infections; stomach neoplasms; stomach ulcer: MMP7
  disease cluster belonging to disease group cancer (Genetic Association Database)
alzheimer disease; alzheimer's disease; dementia; memory disorders: APOE, CETP
  disease cluster belonging to disease group neurological (Genetic Association Database)
arthritis; arthritis, reactive;: HLA-B, HLA-DRB1
  disease cluster belonging to disease group immune (Genetic Association Database)
reduced intrapartum blood loss--a possible evolutionary selection mechanism: F5
  disease cluster belonging to disease group other (Genetic Association Database)
cerebral palsy; pregnancy complications, infectious; virus diseases: IL4, IL6, TLR4
  disease cluster belonging to disease group unknown (Genetic Association Database)
west nile fever: CCR5, OAS1
  A viral infectious disease that results_in infection, has_material_basis_in West Nile virus, which is transmitted_by Culex and transmitted_by Aedes mosquitoes. The infection has_symptom fever, has_symptom sore throat, has_symptom headache, has_symptom body ache, has_symptom nausea, has_symptom maculopapular rash and has_symptom vomiting. (Human Disease Ontology, DOID_2366)
pharyngitis; psoriasis; streptococcal infections: HLA-C
  disease cluster belonging to disease group infection (Genetic Association Database)
plasma prothrombin levels: F2
  disease cluster belonging to disease group metabolic (Genetic Association Database)
alzheimer's disease reduced: MAPT, YWHAZ
  disease cluster belonging to disease group neurological (Genetic Association Database)
cardiovascular diseases; hyperlipidemias: APOE, GAL
  disease cluster belonging to disease group cardiovascular (Genetic Association Database)
chorioamnionitis; fetal membranes, premature rupture; infection of amniotic sac and membranes: COL1A2, COL4A3, DEFA5, EDN1, TIMP2
  disease cluster belonging to disease group reproduction (Genetic Association Database)
celiac disease; colitis, ulcerative;: ADAD1, IL2, IL21, BLTP1
  disease cluster belonging to disease group immune (Genetic Association Database)
spinal bone mineral density: MTHFR
  disease cluster belonging to disease group metabolic (Genetic Association Database)
alcohol withdrawal seizures; alcoholism; disease models, animal;: MPDZ
  disease cluster belonging to disease group chemdependency (Genetic Association Database)
activated protein c resistance; venous thromboembolism; venous thrombosis: F2, F5
  disease cluster belonging to disease group hematological (Genetic Association Database)
vascular disease; subarachnoid hemorrhage: SERPINE1
  disease cluster belonging to disease group cardiovascular (Genetic Association Database)

Collection: GAD Gene-Disease Associations
